GO term: T cell differentiation
Species: Rattus norvegicus
Database: Gene Ontology annotations
Description: The process in which a precursor cell type acquires characteristics of a more mature T-cell. A T cell is a type of lymphocyte whose definin characteristic is the expression of a T cell receptor complex.
Identifier: GO:0030217
Synonyms: T lymphocyte differentiation; T-cell differentiation; T-lymphocyte differentiation
Parent terms: is a lymphocyte differentiation; is a T cell activation
Child terms with annotated genes: T cell differentiation involved in immune response (38); T cell lineage commitment (27); somatic diversification of T cell receptor genes (5); pro-T cell differentiation (3); T cell differentiation in thymus (63); extrathymic T cell differentiation (3); gamma-delta T cell differentiation (7); T cell selection (49); cytotoxic T cell differentiation (1); regulatory T cell differentiation (12); alpha-beta T cell differentiation (86); exhausted T cell differentiation (11)
Aspect: biological process
Evidence codes: IBA biological aspect of ancestor; IEA electronic annotation; IEP expression pattern; ISO sequence orthology; ISS sequence or structural similarity; NAS non-traceable author statement

Genes annotated directly (11):
- Bcl11a (BCL11 transcription factor A): acts upstream of or within, ISO | involved in, IEA
- Bcl11b (BCL11 transcription factor B): involved in, IEA
- Cd4 (Cd4 molecule): involved in, IEA; ISO; ISS PMID:1533274
- Coro1a (coronin 1A): involved in, NAS PMID:14734608
- Gimap5 (GTPase, IMAP family member 5): involved in, IEP PMID:16103028
- Ikzf1 (IKAROS family zinc finger 1): acts upstream of or within, ISO | involved in, IEA
- Jag2 (jagged canonical Notch ligand 2): involved in, ISO; ISS PMID:10383933
- Lck (LCK proto-oncogene, Src family tyrosine kinase): involved in, IBA; ISO
- Lep (leptin): involved in, ISS; IEA; ISO
- Ptprk (protein tyrosine phosphatase, receptor type, K): involved in, IEP PMID:17434290
- Sstr1 (somatostatin receptor 1): involved in, NAS PMID:8932524

Genes annotated directly: involved in, IEA; ISO (6):
Chd7, Gphra, Ikzf3, Lmbr1l, Nfkbiz, Rhoh

Genes annotated directly: acts upstream of or within, ISO (26):
- Ascl2 (achaete-scute family bHLH transcription factor 2)
- Bcl2 (BCL2, apoptosis regulator)
- Ctnnb1 (catenin beta 1)
- Cyrib (CYFIP related Rac1 interactor B)
- Egr1 (early growth response 1)
- Fosl2 (FOS like 2, AP-1 transcription factor subunit)
- Gata3 (GATA binding protein 3)
- Gimap1 (GTPase, IMAP family member 1)
- Hmga1 (high mobility group AT-hook 1)
- Il7r (interleukin 7 receptor)
- Itpripl1 (ITPRIP like 1)
- Kdelr1 (KDEL endoplasmic reticulum protein retention receptor 1)
- Lipa (lipase A, lysosomal acid type)
- Muc19 (mucin 19, oligomeric)
- Nfatc3 (nuclear factor of activated T-cells 3)
- Patz1 (POZ (BTB) and AT hook containing zinc finger 1)
- Pknox1 (PBX/knotted 1 homeobox 1)
- Ppp3cb (protein phosphatase 3 catalytic subunit beta)
- Prex1 (phosphatidylinositol-3,4,5-trisphosphate-dependent Rac exchange factor 1)
- Ptpn22 (protein tyrosine phosphatase, non-receptor type 22)
- Rag2 (recombination activating 2)
- Runx2 (RUNX family transcription factor 2)
- Sp3 (Sp3 transcription factor)
- Tbx21 (T-box transcription factor 21)
- Tgfb1 (transforming growth factor, beta 1)
- Vav1 (vav guanine nucleotide exchange factor 1)

Genes annotated directly: involved in, ISO (8):
Kat7, Zbtb35, Enpp1, Traf3ip2, Kit, Sox4, Prr7, Dll4

Genes annotated directly: involved in, ISS; ISO (5):
Lepr Lfng Nhej1 Ptpn2 Ptprc

Further genes annotated to more specific terms (151):
Batf, Prkdc, Skint10, Bcl3, Zfp36l2, Wnt1, Zbtb46, Cd3e, Abl1, Clec4d, Yy1, Ctsl, Mr1, Atp7a, Stk11, Pdp2, Slamf6, Pla2g2d, Fzd8, Tbk1, Ptger4, Stat5a, Tsc1, Pax1, Ptcra,
Icos, Atf2, Zap70, Klrc1, Irf4, Il7, Sema4a, Cd3d, Mafb, Cd28, Cd74, Ifitm2, Fzd5, Kmt2a, Lig4, Mink1, Txk, Itk, Rps6, Ifitm3, Ripk3, Adam17, Themis, Il10, Relb,
RT1-DMa, Il18r1, Tnfsf8, Ifng, Ccr7, Ccr9, Gba1, Xrcc4, Otud5, Ncor1, Cyld, Prdm16, Foxp1, Rc3h2, Tox, Fcer1g, Stat3, Armc5, Il21, Stat1, Sox13, Rc3h1, Lef1, Ccr6, Cd8a,
Anxa1, Nkap, Foxp3, Abl2, Spn, Kctd9, Shh, Cdk6, B2m, Cd3g, Rhoa, Rora, Card11, Il4, Braf, Tcf3, Clec4e, Stat4, Myb, Stat6, Usp44, Rsad2, Fut7, Spi1, Ly9,
Eomes, Foxn1, Flt3, Icoslg, Rag1, Il15, Gli3, Srf, Mtor, Wnt4, Tmem98, Ncaph2, Btnl3, Psap, Men1, Gpr18, Apc, Dnaja3, Zbtb1, Blm, Zbtb7b, Scart1, Mpzl2, Fzd7, Jmjd6,
Fas, Tcf7, Dock2, Cd1d1, Zfp36l1, Fadd, Il6, Hmgb1, Irf1, Entpd7, Syk, Rpl22, Pik3r1, Nkx2-3, Tp53, Psmb11, Rabl3, Atg5, Il6r, Rorc, Stat5b, Il12b, Aire, Gpr183, Cracr2a,
Satb1
